# X-linked ichthyosis

Organism: Homo sapiens
Source: Enrichr library Rare Diseases AutoRIF Gene Lists
Set type: genes associated with a disease
Resource: https://amp.pharm.mssm.edu/geneshot/

Genes (104):
GEM, UGT1A1, GABRA3, LARS1, FMR1, CHST6, ARSB, OLAH, IL13, HPRT1, VCY, HSPB1, ITCH, PNPLA4, KRT17, NSDHL, EBP, FLG, RNF113A, MBTPS1, TACSTD2, GLA, CD99, TG, VCX,
SHOX, IGF1, RARS1, NF1, LAT, KRT6A, HSD17B2, EGF, NLGN4X, XG, KIT, TGFBI, CD4, ABO, CTNS, G6PD, TNF, AGA, HLA-A, VCX2, MOS, MBTPS2, BAD, TERT, MAL,
TGM1, POMC, ABHD5, ARC, CA2, PALM, PTER, KRT3, PCNA, TYR, KRT12, ANG, NUCLEOLIN, GJB2, SPINK5, CYP17A1, IHH, ASPM, ANOS1, TRIO, DCN, CASP14, TBX19, VCX3B, TOB1,
VCX3A, DMD, UBIAD1, ARSL, APOB, STS, VIP, KRT16, AFP, ASMT, GATA3, IGF1R, FGG, SLC4A11, DEFB4A, TRH, PAK3, SUMF1, SULT2B1, HP, FOXP3, SRL, GAL, COL7A1, PSD,
KLK7, BGN, SHBG, ARSA
